Organism: Homo sapiens
Source: Human Phenotype Ontology gene annotations

Genes with this phenotype in their diseases (2):
- APOA1 (apolipoprotein A1): (OMIM:620657, 1/1)
- TACSTD2 (tumor associated calcium signal transducer 2): Gelatinous drop-like corneal dystrophy (ORPHA:98957, frequent)

Genes in whose patients this phenotype was looked for and not seen (1):
- LYZ (lysozyme): hereditary systemic amyloidosis 5 (OMIM:620658, 0/1)

Phenotype: Conjunctival amyloidosis
A form of amyloidosis that affects the conjunctiva.
Identifier: HP:0010637
Parent terms: is a Abnormal conjunctiva morphology; is a Amyloid deposition by anatomical site
